Ricinus communis: curated Gene Ontology annotations
Source: UniProt-GOA
Evidence codes: EXP inferred from experiment; IDA direct assay; IMP mutant phenotype; IPI physical interaction; ISS sequence or structural similarity

endoplasmic reticulum (cellular component, GO:0005783)
- Q9M4Q7 (Cupin type-1 domain-containing protein): located in, IDA PMID:11870775
- P06750 (Agglutinin): located in, IDA PMID:11870775
- P02879 (Ricin): located in, IDA PMID:11870775

endoplasmic reticulum lumen (cellular component, GO:0005788)
- Q43116 (Protein disulfide-isomerase): located in, IDA PMID:11870775
- P93508 (Calreticulin): located in, IDA PMID:11870775

endoplasmic reticulum membrane (cellular component, GO:0005789)
- DGAT2 (Diacylglycerol O-acyltransferase 2): located in, ISS
- FAH12 (Oleoyl-12-hydroxylase FAH12): located in, IDA PMID:11870775

glyoxysome (cellular component, GO:0009514)
- P15479 (Isocitrate lyase): located in, ISS

lipid droplet (cellular component, GO:0005811)
- DGAT2: located in, ISS

mitochondrial matrix (cellular component, GO:0005759)
- EFTS (Elongation factor Ts, mitochondrial): located in, ISS

peroxisomal matrix (cellular component, GO:0005782)
- CAT1 (Catalase isozyme 1): located in, ISS

(+)-delta-cadinene synthase activity (molecular function, GO:0047461)
- TPS1 (Alpha-copaene synthase): enables, IDA PMID:22459969

AMP binding (molecular function, GO:0016208)
- P02879: enables, IDA PMID:8780513

carbohydrate binding (molecular function, GO:0030246)
- P02879: enables, IDA PMID:1368517

cycloartenol synthase activity (molecular function, GO:0016871)
- Q2XPU6 (Cycloartenol synthase): enables, IDA PMID:16445885

diacylglycerol O-acyltransferase activity (molecular function, GO:0004144)
- DGAT2: enables, IDA PMID:17084870

ent-kaurene synthase activity (molecular function, GO:0009899)
- KSL2 (Ent-trachylobane synthase KSL2, chloroplastic): enables, EXP PMID:24810014
- KS1 (Ent-kaurene synthase-like 1): enables, EXP PMID:24810014
- KSL4 (Ent-beyerene synthase KSL4, chloroplastic): enables, EXP PMID:24810014

ent-sandaracopimaradiene synthase activity (molecular function, GO:0034280)
- KSL3 (Ent-sandaracopimaradiene synthase KSL3, chloroplastic): enables, EXP PMID:24810014

isocitrate lyase activity (molecular function, GO:0004451)
- P15479: enables, ISS

lupeol synthase activity (molecular function, GO:0042299)
- Q2XPU7 (Lupeol synthase): enables, IDA PMID:16445885

monooxygenase activity (molecular function, GO:0004497)
- FAH12: enables, IDA PMID:27056057

phosphatidylcholine 12-monooxygenase activity (molecular function, GO:0050183)
- FAH12: enables, EXP PMID:1417766; enables, IMP PMID:8784737

protein binding (molecular function, GO:0005515)
- P22337 (Stearoyl-[acyl-carrier-protein] 9-desaturase, chloroplastic): enables, IPI with UniProtKB:P07854 PMID:21930947
- P06750: enables, IPI with UniProtKB:P09884 PMID:2243771
- P02879: enables, IPI with UniProtKB:Q8BJT9 PMID:24200403; enables, IPI with UniProtKB:Q925U4 PMID:24200403; enables, IPI with UniProtKB:P46379 PMID:14960581

sesquiterpene synthase activity (molecular function, GO:0010334)
- TPS10 (Terpene synthase 10): enables, IDA PMID:22459969
- TPS5 (Terpene synthase 5): enables, IDA PMID:22459969
- TPS7 (Alpha-farnesene synthase): enables, IDA PMID:22459969

stearoyl-[ACP] desaturase activity (molecular function, GO:0045300)
- P22337: enables, EXP PMID:17088542

triacylglycerol lipase activity (molecular function, GO:0004806)
- OBL1 (Triacylglycerol lipase OBL1): enables, EXP PMID:15322116

cadinene biosynthetic process (biological process, GO:1901928)
- TPS1: involved in, IDA PMID:22459969

cuticle development (biological process, GO:0042335)
- Q2XPU7: involved in, IDA PMID:16445885

killing of cells of another organism (biological process, GO:0031640)
- P02879: involved in, IDA PMID:22069759

olefin biosynthetic process (biological process, GO:1900674)
- TPS5: involved in, IDA PMID:22459969

pentacyclic triterpenoid biosynthetic process (biological process, GO:0019745)
- Q2XPU7: involved in, IDA PMID:16445885

sesquiterpene biosynthetic process (biological process, GO:0051762)
- TPS10: involved in, IDA PMID:22459969
- TPS7: involved in, IDA PMID:22459969

tetracyclic triterpenoid biosynthetic process (biological process, GO:0010686)
- Q2XPU6: involved in, IDA PMID:16445885

triglyceride biosynthetic process (biological process, GO:0019432)
- DGAT2: involved in, IDA PMID:17084870
